exudative vitreoretinopathy
Danio rerio, Alliance of Genome Resources disease annotations

A retinal vascular disease characterized by the prevention of blood vessel formation at the edges of the retina and the hemorrhage of the blood vessels in the retina.

Identifier: DOID:0050535
Synonyms: familial exudative vitreoretinopathy; FEVR
Parent terms: is a retinal vascular disease; is a Hereditary Eye Diseases; is a Eye Abnormalities
Child terms with annotated genes: exudative vitreoretinopathy 7 (2); exudative vitreoretinopathy 5 (1); exudative vitreoretinopathy 6 (1); exudative vitreoretinopathy 4 (1); exudative vitreoretinopathy 1 (1); X-linked exudative vitreoretinopathy 2 (1)
Evidence codes: IC inferred by curator; IEA electronic annotation; TAS traceable author statement

Associated genes (9):
- tspan12 (tetraspanin 12): implicated via orthology, IEA based on Tspan12 (Mmu)
- znf408 (zinc finger protein 408): implicated, IC PMID:23716654
- capslb (calcyphosine like b): implicated via orthology, IEA based on Capsl (Mmu)
- ctnnb1 (catenin beta 1): implicated via orthology, IEA based on Ctnnb1 (Mmu)
- ctnnb2 (catenin, beta 2): implicated via orthology, IEA based on Ctnnb1 (Mmu)
- ndp (norrin cystine knot growth factor NDP): implicated via orthology, IEA based on Ndp (Mmu)
- lrp5 (low density lipoprotein receptor-related protein 5): implicated via orthology, IEA based on Lrp5 (Mmu)
- cdh5 (cadherin 5): implicated via orthology, IEA based on Cdh5 (Mmu)
- fzd4 (frizzled class receptor 4): implicated via orthology, IEA based on Fzd4 (Mmu) | implicated, TAS (zf3345) PMID:31566834
